embryonic cell
Caenorhabditis elegans, Alliance of Genome Resources curated wild-type expression

cell that exists in and is part of an embryo.

Identifier: WBbt:0007028
Parent terms: is a Cell
Child terms with annotated genes: BDUR (65); BDUL (65); BAGR (85); BAGL (85); AVKR (53); AVKL (52); AVJR (46); AVJL (46); AVHR (40); AVHL (40); AVER (65); AVEL (65); AVDR (62); AVDL (62); AVBR (57); AVBL (57); AVAR (95); AUAR (54); AUAL (55); ASKR (175); ASKL (177); ASJR (142); ASJL (144); ASIR (262); ASIL (262); ASHR (166); ASHL (167); ASGR (98); ASGL (99); ASER (165); ASEL (167); RIH (42); AMshR (25); AMshL (25); ALMR (127); ALML (128); ALA (58); AIZR (47); AIZL (47); AIYR (125); AIYL (126); AINR (47); AINL (47); AIMR (62); AIML (62); AIBR (50); AIBL (50); AIAR (50); AIAL (50); AFDR (92); AFDL (93); ADLR (192); ADLL (192); ADFR (117); ADFL (120); ADER (61); ADEL (61); ADAR (42); ADAL (42); int9R embryonic (9)
Further genes annotated only to more specific terms: 1216

Genes expressed here (80):
- atg-16.1 (Autophagic-related protein 16.1): (Nematoda Life Stage, in situ reporter) PMID:24185444
- atg-16.2 (Autophagic-related protein 16.2): (Nematoda Life Stage, in situ reporter) PMID:24185444
- atg-4.1 (Cysteine protease atg-4.1): (Nematoda Life Stage, in situ reporter) PMID:22767594
- atg-4.2 (Cysteine protease atg-4.2): (Nematoda Life Stage, in situ reporter) PMID:27294288
- cav-1 (Caveolin;Caveolin-1): (Nematoda Life Stage, immunohistochemistry) PMID:10559886
- cdc-25.1 (M-phase inducer phosphatase cdc-25.1): (Nematoda Life Stage, immunohistochemistry) PMID:12001064
- cdk-1 (Cyclin-dependent kinase 1): (Nematoda Life Stage, western) PMID:10207147
- ced-3 (Cell death protein 3 subunit p17): (Nematoda Life Stage, in situ reporter) PMID:27798844
- ceh-13 (Homeobox protein ceh-13): (Nematoda Life Stage, in situ reporter) PMID:18981268
- ceh-20 (Homeobox protein ceh-20): (Nematoda Life Stage, in situ reporter) PMID:38461413
- ceh-30 (Homeobox protein ceh-30): (Nematoda Life Stage, in situ reporter) PMID:21177963
- chd-3 (Chromodomain-helicase-DNA-binding protein 3 homolog): (Nematoda Life Stage, in situ reporter) PMID:11076750
- chup-1 (Cholesterol uptake protein 1): (Nematoda Life Stage, in situ reporter) PMID:22479487
- cisd-1 (CDGSH iron-sulfur domain-containing protein 2 homologue;Iron-binding zinc finger CDGSH type domain-containing protein): (larva Ce, expression assay) PMID:29666474; (newly molted young adult hermaphrodite Ce, expression assay) PMID:29666474
- cls-2 (Protein CLASP-2;TOG domain-containing protein): (Nematoda Life Stage, immunohistochemistry) PMID:22613359
- cul-4 (Cullin-4): (Nematoda Life Stage, in situ reporter) PMID:27294288
- die-1 (C2H2-type domain-containing protein): (Nematoda Life Stage, in situ reporter) PMID:24361693
- ect-2 (Protein ECT2): (Nematoda Life Stage, in situ reporter) PMID:23424200
- eif-3.K (Eukaryotic translation initiation factor 3 subunit K): (Nematoda Life Stage, immunohistochemistry) PMID:22590572
- emb-4 (AAA_12 domain-containing protein;DNA2/NAM7 helicase-like C-terminal domain-containing protein;Intron-binding protein aquarius): (Nematoda Life Stage, immunohistochemistry) PMID:28787592
- famk-1 (Extracellular serine/threonine protein kinase CeFam20): (Nematoda Life Stage, immunohistochemistry) PMID:31541016
- fan-1 (Fanconi-associated nuclease;Fanconi-associated nuclease 1 homolog): (Nematoda Life Stage, in situ reporter) PMID:20603016
- fbxb-103 (F-box associated domain-containing protein): (Nematoda Life Stage, in situ reporter) PMID:11997343
- gck-2 (Mitogen-activated protein kinase kinase kinase kinase): (adult Ce, expression assay) PMID:30184501
- hcp-3 (Histone H3-like centromeric protein hcp-3): (Nematoda Life Stage, in situ reporter) PMID:22495302
- him-14 (MutS protein homolog him-14): (Nematoda Life Stage, in situ reporter) PMID:27294288
- hrpk-1 (Heterogeneous nuclear ribonucleoprotein K homolog): (Nematoda Life Stage, expression assay) PMID:31584932
- htp-3 (HORMA domain-containing protein): (Nematoda Life Stage, immunohistochemistry) PMID:21177967
- ina-1 (Integrin alpha ina-1): (Nematoda Life Stage, immunohistochemistry) PMID:9247263
- kgb-1 (GLH-binding kinase 1): (embryo Ce, in situ reporter) PMID:25500773
- kpc-1 (Furin-like protease kpc-1): (Nematoda Life Stage, in situ reporter) PMID:28846083
- lem-3 (Ankyrin repeat and LEM domain-containing protein 1 homolog): (Nematoda Life Stage, in situ reporter) PMID:22383942
- let-99 (Protein let-99): (Nematoda Life Stage, immunohistochemistry) PMID:12223405
- lin-11 (Protein lin-11): (Nematoda Life Stage, in situ reporter) PMID:18950616
- lin-13 (Zinc finger protein lin-13): (Nematoda Life Stage, in situ reporter) PMID:21177963
- lin-39 (Homeobox protein lin-39): (Nematoda Life Stage, in situ reporter) PMID:18981268
- lst-4 (PX domain-containing protein;Sorting nexin lst-4): (Nematoda Life Stage, in situ reporter) PMID:23696751
- lsy-27 (Zinc finger protein lsy-27): (Nematoda Life Stage, in situ reporter) PMID:21555395
- mbk-2 (Dual specificity tyrosine-phosphorylation-regulated kinase mbk-2): (Nematoda Life Stage, in situ reporter) PMID:27294288
- mcm-4 (DNA replication licensing factor mcm-4): (Nematoda Life Stage, immunohistochemistry) PMID:21146520
- mec-8 (RRM domain-containing protein): (Nematoda Life Stage, immunohistochemistry) PMID:12397108
- mep-1 (MOG interacting and ectopic P-granules protein 1): (Nematoda Life Stage, in situ reporter) PMID:21177963
- mex-3 (Growth-regulating factor;K Homology domain-containing protein): (Nematoda Life Stage, in situ reporter) PMID:27294288
- mtr-4 (mRNA transport homolog 4): (Nematoda Life Stage, expression assay) PMID:33055090
- nfi-1 (Nuclear factor I family protein): (Nematoda Life Stage, in situ reporter) PMID:16242019
- nhr-57 (Nuclear hormone receptor family member nhr-57): (Nematoda Life Stage, in situ reporter) PMID:21854766
- nlp-25 (Neuropeptide-Like Protein): (Nematoda Life Stage, in situ reporter) PMID:19875417
- nop-1 (Pseudocleavage protein nop-1): (Nematoda Life Stage, in situ reporter) PMID:11997343
- npp-3 (Nuclear Pore complex Protein): (Nematoda Life Stage, immunohistochemistry) PMID:22740626
- pax-3 (Paired box protein 3 homolog): (Nematoda Life Stage, in situ reporter) PMID:21854766
- plk-1 (Serine/threonine-protein kinase plk-1): (Nematoda Life Stage, immunohistochemistry) PMID:29065307
- pry-1 (Axin-like protein pry-1): (Nematoda Life Stage, expression assay) PMID:29348144
- ptp-3 (Tyrosine-protein phosphatase Lar-like;protein-tyrosine-phosphatase): (Nematoda Life Stage, immunohistochemistry) PMID:11959824
- ral-1 (small monomeric GTPase): (Nematoda Life Stage, in situ reporter) PMID:25102190
- rec-8 (Meiotic recombination protein rec-8): (Nematoda Life Stage, immunohistochemistry) PMID:21177967
- ref-1 (Regulator of fusion ref-1): (Nematoda Life Stage, in situ reporter) PMID:21854766
- rga-3 (Rho-GAP domain-containing protein): (Nematoda Life Stage, RNA in situ) PMID:17728351
- rga-4 (Rho-GAP domain-containing protein): (Nematoda Life Stage, RNA in situ) PMID:17728351
- rpl-11.2 (Large ribosomal subunit protein uL5B): (Nematoda Life Stage, RNA in situ) PMID:15687263
- sec-10 (Exocyst complex component 5): (Nematoda Life Stage, in situ reporter) PMID:25102190
- sec-15 (Exocyst complex component 6): (Nematoda Life Stage, in situ reporter) PMID:25102190
- sec-5 (Exocyst complex component 2): (Nematoda Life Stage, in situ reporter) PMID:25102190
- sec-8 (Exocyst complex component 4): (Nematoda Life Stage, in situ reporter) PMID:25102190
- set-6 (Histone-lysine N-methyltransferase set-6): (Nematoda Life Stage, in situ reporter) PMID:27294288
- sid-5 (Systemic RNA interference defective protein 5): (Nematoda Life Stage, immunohistochemistry) PMID:22981770
- sma-1 (Spectrin beta chain): (Nematoda Life Stage, RNA in situ) PMID:9570773
- smut-1 (Synthetic MUTator): (Nematoda Life Stage, in situ reporter) PMID:24684932
- tdp-1 (Tar DNA-binding protein homolog 1): (Nematoda Life Stage, in situ reporter) PMID:22232551
- tdpt-1 (5'-tyrosyl-DNA phosphodiesterase): (Nematoda Life Stage, expression assay) PMID:35622466
- tlp-1 (Zinc finger protein tlp-1): (Nematoda Life Stage, in situ reporter) PMID:21854766
- top-2 (DNA topoisomerase 2 top-2): (Nematoda Life Stage, expression assay) PMID:34095779
- ubc-25 (Ubiquitin-conjugating enzyme E2 25): (Nematoda Life Stage, in situ reporter) PMID:24584095
- unc-115 (Actin-binding lim zn-finger protein limatin involved in axon guidance): (Nematoda Life Stage, in situ reporter) PMID:15923631
- unc-130 (Forkhead box protein unc-130): (Nematoda Life Stage, in situ reporter) PMID:23586691
- utx-1 (JmjC domain-containing protein): (Nematoda Life Stage, in situ reporter) PMID:21803287
- vit-2 (Vitellogenin-2): (Nematoda Life Stage, in situ reporter) PMID:10588660
- xpf-1 (DNA repair endonuclease XPF): (Nematoda Life Stage, expression assay) PMID:33440146
- zeel-1 (TIR domain-containing protein): (Nematoda Life Stage, RNA in situ) PMID:21814493; (Nematoda Life Stage, in situ reporter) PMID:21814493
- ztf-25 (C2H2-type domain-containing protein): (Nematoda Life Stage, in situ reporter) PMID:21555395
- ztf-8 (C2H2-type domain-containing protein): (Nematoda Life Stage, immunohistochemistry) PMID:25329393
